Kinase: BLK (BLK proto-oncogene, Src family tyrosine kinase)
Species: Homo sapiens
Database: KEA3, mentha library
Content: binding partners from mentha

Interacting proteins (76):
GLYR1, TDP2, ATP5F1E, SOCS3, MID2, PIK3R3, CRKL, ATP5F1B, UBE3A, CCDC33, GAPDH, EGFR, SENP1, ZNF774, EEF2, SLC30A4, PIK3R1, HSP90AA1, AR, GLRA2, ERBB2, ATP5F1A, BCL2, MET, FAM217B,
A4GNT, ATP5MG, EFS, ATP5MF, CD79B, GRB10, ATP5F1C, ZBTB42, BIRC2, HSP90B1, ATP5MK, ATP5PF, KIT, CAMK1, PHB2, IKZF3, PXN, PLCG2, RNASE3, YBX3, FLACC1, FXR1, DDIT4L, ATP5PO, JAKMIP1,
ANKRD54, SCGB1A1, ATP5F1D, ATP5PD, HSF2BP, SSBP3, EEF1E1, BCL2L1, SLA, GAB1, CD79A, PICK1, SYCP3, PKM, APBB3, FXR2, ATP5PB, CBL, STAT3, ATP5IF1, HSP90AB1, SNRPD1, GNG12, CYTIP, ATP5ME,
ZBTB8A
